GO term: glutamate-cysteine ligase catalytic subunit binding
Species: Gallus gallus
Database: Gene Ontology annotations
Description: Binding to the catalytic subunit of glutamate-cysteine ligase.
Identifier: GO:0035226
Parent terms: is a enzyme binding
Aspect: molecular function
Evidence codes: IBA biological aspect of ancestor; IEA electronic annotation

Genes annotated directly (1):
- GCLM (glutamate-cysteine ligase modifier subunit): enables, IEA; IBA
